developmental and epileptic encephalopathy 84
Xenopus laevis, Alliance of Genome Resources disease annotations

A developmental and epileptic encephalopathy characterized by onset in the first months or years of life of refractory seizures, severely impaired global development, impaired intellectual development, absent speech, and inability to walk that has material basis in homozygous or compound heterozygous mutation in the UGDH gene on chromosome 4p14.

Identifier: DOID:0112219
Synonyms: DEE84; early infantile epileptic encephalopathy 84; EIEE84; Jamuar syndrome; UGDH-RELATED CONDITION
Parent terms: is a early infantile epileptic encephalopathy; is a autosomal recessive disease; is a developmental and epileptic encephalopathy
Evidence codes: IEA electronic annotation

Associated genes (3):
- ugdh.S (UDP-glucose 6-dehydrogenase S homeolog): implicated via orthology, IEA based on UGDH (Hsa)
- ugdh.L (UDP-glucose 6-dehydrogenase L homeolog): implicated via orthology, IEA based on UGDH (Hsa)
- ugdhl.L (UDP-glucose dehydrogenase like L homeolog): implicated via orthology, IEA based on UGDH (Hsa)
